Organism: Homo sapiens
Source: miEAA, GO Annotations indirect mature

microRNAs (160):
hsa-miR-3680-3p, hsa-miR-6760-5p, hsa-miR-1294, hsa-miR-557, hsa-miR-1293, hsa-let-7e-5p, hsa-miR-4648, hsa-let-7c-5p, hsa-let-7a-5p, hsa-miR-6817-3p, hsa-miR-448, hsa-miR-4296, hsa-miR-4421, hsa-miR-4725-3p, hsa-miR-450a-1-3p, hsa-miR-26a-5p, hsa-miR-3157-5p, hsa-miR-3689c, hsa-miR-4480, hsa-miR-5700, hsa-miR-1178-3p, hsa-miR-3689a-3p, hsa-miR-5001-5p, hsa-miR-6877-5p, hsa-miR-3941,
hsa-miR-3934-3p, hsa-miR-4797-5p, hsa-miR-4477a, hsa-miR-425-3p, hsa-miR-92a-3p, hsa-miR-6826-3p, hsa-miR-6878-5p, hsa-miR-450b-5p, hsa-miR-3120-5p, hsa-miR-507, hsa-miR-296-3p, hsa-miR-4729, hsa-miR-6780b-5p, hsa-miR-4458, hsa-miR-3651, hsa-miR-202-3p, hsa-miR-4763-3p, hsa-miR-7110-3p, hsa-miR-362-3p, hsa-miR-4433b-5p, hsa-miR-656-3p, hsa-miR-3143, hsa-miR-18a-5p, hsa-miR-6873-3p, hsa-miR-6074,
hsa-miR-550a-3p, hsa-miR-4646-3p, hsa-miR-153-3p, hsa-miR-889-3p, hsa-miR-6776-5p, hsa-miR-4691-3p, hsa-miR-8085, hsa-miR-409-3p, hsa-miR-30b-3p, hsa-miR-339-5p, hsa-miR-363-5p, hsa-miR-6766-5p, hsa-let-7d-5p, hsa-miR-5688, hsa-miR-4322, hsa-miR-1178-5p, hsa-miR-887-5p, hsa-miR-4325, hsa-miR-543, hsa-miR-4500, hsa-let-7b-5p, hsa-miR-7-1-3p, hsa-miR-6781-5p, hsa-miR-196b-5p, hsa-miR-6755-3p,
hsa-miR-4271, hsa-miR-30c-1-3p, hsa-let-7i-5p, hsa-miR-126-5p, hsa-miR-155-5p, hsa-miR-4483, hsa-miR-6778-5p, hsa-miR-4654, hsa-miR-4446-3p, hsa-miR-6796-5p, hsa-miR-96-3p, hsa-miR-6768-5p, hsa-miR-5689, hsa-miR-5787, hsa-miR-6779-5p, hsa-miR-921, hsa-miR-1264, hsa-miR-1207-5p, hsa-miR-569, hsa-miR-5589-5p, hsa-miR-6073, hsa-miR-4265, hsa-miR-4492, hsa-miR-603, hsa-miR-6780a-5p,
hsa-let-7g-5p, hsa-miR-200c-5p, hsa-miR-30c-2-3p, hsa-miR-146b-3p, hsa-miR-3913-5p, hsa-miR-5692a, hsa-miR-4505, hsa-miR-6795-3p, hsa-miR-499b-5p, hsa-miR-6731-5p, hsa-miR-5699-3p, hsa-miR-4769-5p, hsa-miR-5002-5p, hsa-miR-6895-3p, hsa-miR-3184-3p, hsa-miR-760, hsa-miR-2110, hsa-miR-1233-5p, hsa-let-7f-5p, hsa-miR-129-5p, hsa-miR-4795-3p, hsa-miR-3174, hsa-miR-92a-2-5p, hsa-miR-5683, hsa-miR-331-3p,
hsa-miR-4528, hsa-miR-31-5p, hsa-miR-6756-5p, hsa-miR-762, hsa-miR-3938, hsa-miR-491-5p, hsa-miR-7852-3p, hsa-miR-6758-3p, hsa-miR-196a-5p, hsa-miR-98-5p, hsa-miR-6513-5p, hsa-miR-1251-3p, hsa-miR-6887-3p, hsa-miR-542-5p, hsa-miR-1273h-5p, hsa-miR-93-3p, hsa-miR-3689b-3p, hsa-miR-299-3p, hsa-miR-6788-5p, hsa-miR-6745, hsa-miR-1244, hsa-miR-7977, hsa-miR-6833-3p, hsa-miR-7-2-3p, hsa-miR-4662a-5p,
hsa-miR-4672, hsa-miR-4768-5p, hsa-miR-6759-5p, hsa-miR-8485, hsa-miR-4498, hsa-miR-329-3p, hsa-miR-3122, hsa-miR-6512-5p, hsa-miR-5089-5p, hsa-miR-495-3p

microRNA set: negative regulation of homotypic cell-cell adhesion (GO:0034111)
